Organism: Drosophila melanogaster
Source: FlyBase phenotype annotations (phenotypic class, or the anatomical structure affected)

Genes whose perturbation gives this phenotype (96):
- ACC (Acetyl-CoA carboxylase): Acc<B131> (third instar larval stage) PMID:22956916
- AMPKalpha (AMP-activated protein kinase alpha subunit): AMPKα<Δ39> PMID:20478298
- ap (apterous): ap<4> (adult stage) PMID:8440351
- AP-1-2beta (Adaptor Protein complex 1/2, beta subunit): AP-1-2β<JF02963> PMID:26924690
- AP-2alpha (Adaptor Protein complex 2, alpha subunit): AP-2α<HMS00653> PMID:26924690
- Arc1 (Activity-regulated cytoskeleton associated protein 1): Arc1<E8> (larval stage) PMID:34323271
- Atf3 (Activating transcription factor 3): Atf3<76> PMID:20023169
- Atg1 (Autophagy-related 1): Atg1<25> (third instar larval stage) PMID:22952930
- Atg101 (Autophagy-related 101): Atg101<6h> (early third instar larval stage, calorie restriction conditional) PMID:30760524; Atg101<6h> (wandering third instar larval stage) PMID:30760524
- Atg13 (Autophagy-related 13): Atg13<Δ81> (somatic clone) PMID:19225150; Atg13<Δ74> (somatic clone) PMID:19225150; Atg13<Δ81> (third instar larval stage) PMID:22952930
- Atg14 (Autophagy-related 14): Atg14<d13> (somatic clone, third instar larval stage) PMID:27559127
- Atg17 (Autophagy-related 17): Atg17<4G7> (third instar larval stage) PMID:23819996; Atg17<3F5> (third instar larval stage) PMID:23819996; Atg17<d130> PMID:24419107
- Atg18a (Autophagy-related 18a): Atg18a<KG03090> (third instar larval stage) PMID:22952930
- Atg6 (Autophagy-related 6): Atg6<1> (larval stage, somatic clone) PMID:23406899; Atg6<1> (larval stage) PMID:23406899
- BHD (Birt-Hogg-Dube): BHD<null> PMID:23799055
- blw (bellwether): blw<KG05893> PMID:23943867
- bmm (brummer): bmm<1> (larval stage) PMID:37828911
- Cdc14 (Cell division cycle 14): Cdc14<Δ1> PMID:29945873
- CG46280 (uncharacterized protein): Trabd<4> (larval stage) PMID:38843396
- Chc (Clathrin heavy chain): Chc<unspecified> (somatic clone) PMID:26924690
- Chchd2 (Coiled-coil-helix-coiled-coil-helix domain containing 2): Chchd2<8-8> (early third instar larval stage) PMID:31907391
- clt (cricklet): clt<1> PMID:16578845
- clu (clueless): clu<d08713> (adult stage) PMID:19638420
- comt (comatose): comt<1> (larval stage) PMID:25519897
- Cpsf5 (Cleavage and polyadenylation specific factor 5): Cpsf5<H11> (larval stage, somatic clone, conditional) PMID:29606597
- Cpsf6 (Cleavage and polyadenylation specific factor 6): Cpsf6<091> (larval stage, somatic clone, conditional) PMID:29606597
- crq (croquemort): crq<unspecified> (larval stage) PMID:32009293
- CycG (Cyclin G): CycG<HR7> PMID:26980713; CycG<HR7> (larval stage) PMID:26274446
- eEF5 (eukaryotic translation elongation factor 5): eEF5<01296> PMID:19546244
- Egm (Enigma): Egm<1> PMID:16434470
- Elp6 (Elongator complex protein 6): Elp6<05137> (third instar larval stage) PMID:22645656
- en (engrailed): en<4> PMID:9435291
- ERp44 (Endoplasmic reticulum protein 44): ERp44<f20> (larval stage) PMID:34031268
- eve (even skipped): eve<3> PMID:9435291
- Galphas (G protein alpha subunit s): Gαs<B19> PMID:11454767
- gbb (glass bottom boat): gbb<1> PMID:9636086; gbb<D8> PMID:9521913; gbb<D4> PMID:9521913
- Gp93 (Glycoprotein 93): Gp93<unspecified> PMID:20044986
- hh (hedgehog): hh<21> PMID:9435291
- hop (hopscotch): hop<T42> PMID:9032284
- Hph (HIF prolyl hydroxylase): Hph<02255> (somatic clone) PMID:14960278
- Hsl (Hormone-sensitive lipase): Hsl<b24> (larval stage) PMID:22505614
- Invadolysin (invadolysin): Invadolysin<4Y7> PMID:23943867
- iPLA2-VIA (calcium-independent phospholipase A2 VIA): iPLA2-VIA<Δ174> (third instar larval stage) PMID:29909971
- krz (kurtz): krz<S095214> PMID:10880488; krz<S047819> PMID:10880488; krz<L8> PMID:10880488
- LanB2 (Laminin B2): LanB2<knod> PMID:21387145
- lqf (liquid facets): lqf<S011027> PMID:19305132
- Lsd-1 (Lipid storage droplet-1): Lsd1<38> (larval stage) PMID:22505614; Lsd1<110> (larval stage) PMID:22505614; Lsd1<150> (larval stage) PMID:22505614; 1 more
- Lsd-2 (Lipid storage droplet-2): Lsd2<KG00149> (larval stage) PMID:22505614
- Lst8 (Lst8): Lst8<1> (somatic clone) PMID:22493059
- Mad (Mothers against dpp): Mad<B1> PMID:8681796
- Miga (Mitoguardin): Miga<unspecified> (larval stage) PMID:36323251
- mnd (minidiscs): mnd<4> (wandering third instar larval stage) PMID:10727855
- Mon1 (Monensin sensitivity 1): Mon1<mut4> (somatic clone, third instar larval stage) PMID:27559127
- Mp (Multiplexin): Mp<f07253> PMID:21477650; Mp<f03008> PMID:21477650
- mrt (martik): mrt<A-3> (larval stage) PMID:30208321
- mTor (mechanistic Target of rapamycin): mTor<ΔP> PMID:11069888
- mxc (multi sex combs): mxc<1> PMID:37281385; mxc<1> (larval stage) PMID:37626857
- Myc (Myc): Myc<4> PMID:15128666; Myc<4> PMID:23950728
- Ndg (Nidogen): Ndg<1> (larval stage) PMID:30260959; Ndg<2> (larval stage) PMID:30260959; Ndg<Δ1.4> (larval stage) PMID:30567930
- Nepl15 (Neprilysin-like 15): Nepl15<ko67> (larval stage) PMID:33483521; Nepl15<ko88> (larval stage) PMID:33483521
- nero (nero): nero<1> (somatic clone) PMID:19546244
- Nhe2 (Na[+]/H[+] hydrogen exchanger 2): Nhe2<1> PMID:19234454
- Pi3K59F (Phosphatidylinositol 3-kinase 59F): Pi3K59F<Δm22> (third instar larval stage) PMID:22952930; Pi3K59F<Δm22> (conditional, somatic clone) PMID:18474623; Pi3K59F<Δm22> (somatic clone) PMID:18474623
- Pis (Phosphatidylinositol synthase): Pis<1> PMID:24603715
- Polr1B (RNA polymerase I subunit B): Polr1B<k16513> (somatic clone) PMID:15723055
- Rab2 (Rab2): Rab2<Δ1> (third instar larval stage) PMID:29940804; Rab2<d42> (larval stage) PMID:28483915
- Rab40 (Rab40): Rab40<indel> (early third instar larval stage) PMID:34469730
- Rab5 (Rab5): Rab5<2> (somatic clone, third instar larval stage) PMID:27559127; Rab5<2> (larval stage, somatic clone) PMID:30735514
- Rab7 (Rab7): Rab7<d1> (third instar larval stage) PMID:27559127
- Rack1 (Receptor of activated protein kinase C 1): Rack1<1.8> (larval stage) PMID:22562043
- S6k (Ribosomal protein S6 kinase): S6k<l-1> (third instar larval stage) PMID:22952930
- Sap-r (Saposin-related): Sap-r<2.2> (larval stage) PMID:28389479
- scrib (scribble): scrib<unspecified> PMID:11560896
- Seipin (seipin): Seipin<null> (nutrition conditional) PMID:21533227
- shi (shibire): shi<XFRT1> (somatic clone) PMID:26924690; shi<XFRT2> (somatic clone, calorie restriction conditional) PMID:26924690
- slif (slimfast): slif<1> PMID:14505573
- SNF4Agamma (SNF4/AMP-activated protein kinase gamma subunit): SNF4Aγ<S005042> (wandering third instar larval stage) PMID:18285699
- sNPF (short neuropeptide F precursor): sNPF<c00448> PMID:18344986
- spag (spaghetti): spag<k12101> PMID:24659248
- spri (sprint): spri<6G1> (larval stage) PMID:30735514
- srp (serpent): srp<3> (embryonic stage) PMID:9012522; srp<2> (embryonic stage) PMID:9012522; srp<2> (embryonic stage) PMID:9025072; 1 more
- Taf9 (TBP-associated factor 9): Taf9<20> (wandering third instar larval stage) PMID:28273089; Taf9<17> (wandering third instar larval stage) PMID:28273089
- Tcs3 (Threonyl-carbamoyl synthesis 3): Tcs3<unspecified> (somatic clone, third instar larval stage) PMID:26063805
- tin (tinman): tin<346> PMID:9435291
- Torsin (torsin): Torsin<KO78> (third instar larval stage) PMID:27453503; Torsin<KO78> (larval stage) PMID:34313336
- TP53INP (Tumor protein p53 inducible nuclear protein): TP53INP<KO> (third instar larval stage) PMID:33966044
- Trf2 (TATA box binding protein-related factor 2): Trf2<G0071> (third instar larval stage) PMID:28273089; Trf2<G0071> (wandering third instar larval stage) PMID:28273089; Trf2<G0071> (second instar larval stage) PMID:28273089
- Trpm (Transient receptor potential cation channel, subfamily M): Trpm<2> PMID:20463899
- Trpml (Transient receptor potential cation channel, mucolipin): Trpml<1> (third instar larval stage) PMID:22863314; Trpml<1> (second instar larval stage) PMID:22863314
- Ubqn (Ubiquilin): Ubqn<1> (somatic clone, third instar larval stage) PMID:30804504; Ubqn<1> (second instar larval stage, somatic clone) PMID:30804504
- Uvrag (UV-resistance associated gene): Uvrag<B21> (wandering third instar larval stage, nutrition conditional) PMID:24554766
- vap (vacuolar peduncle): vap<KS67> (larval stage, somatic clone) PMID:30735514; vap<KS67> (larval stage) PMID:30735514
- Vps11 (Vacuolar protein sorting 11): Vps11<LL06553> (wandering third instar larval stage, nutrition conditional) PMID:24554766
- Vps16A (Vacuolar protein sorting 16A): Vps16A<FUD> (wandering third instar larval stage, nutrition conditional) PMID:24554766
- Wdr24 (WD repeat domain 24): Wdr24<1> (third instar larval stage) PMID:27166823
- wg (wingless): wg<l-10> (ventral) PMID:9435291

Further genes annotated to more specific terms (5):
Ctns, for, Rab3-GAP, Recs1, scny

Phenotype: embryonic/larval fat body
Fully developed fat body of the late embryo (from stage 17 onward) or the larva. It is a bilateral, multilobed organ that extends the length of the insect (Butterworth et al., 1965). It is one cell thick and between one and ten cells wide (Butterworth et al., 1965). Large holes and clefts form during stage 17, giving the fat body its definitive larval form (Campos-Ortega and Hartenstein, 1997).
Identifier: FBbt:00001704
Synonyms: larval fat body; larval fatbody
Parent terms: is a fat body; is a somatic trunk mesoderm derivative; part of larval adipose system
Child terms with annotated genes: larval fat cell of larval fat body (6)
